Compound: 2-(4-benzylpiperazino)-1,3-benzothiazole
Species: Homo sapiens
Database: DSigDB
Evidence: PubChem bioassay activity

Targets (3):
- ATAD5 (ATPase family AAA domain containing 5): Potency 9.1962 uM
- NPC1 (NPC intracellular cholesterol transporter 1): Potency 1.4125 uM
- RAB9A (RAB9A, member RAS oncogene family): Potency 0.7079 uM
